# response to testosterone

Organism: Homo sapiens
Source: miEAA, miRPathDB GO Biological process mature

microRNAs (8):
- hsa-let-7c-5p
- hsa-miR-146a-5p
- hsa-miR-1471
- hsa-miR-155-5p
- hsa-miR-200c-3p
- hsa-miR-202-3p
- hsa-miR-34a-5p
- hsa-miR-92a-2-5p
